Organism: Homo sapiens
Source: Enrichr library Jensen TISSUES
Set type: genes or proteins expressed in a tissue or cell type
Resource: http://tissues.jensenlab.org/

Genes (48):
A2ML1, CCDC85C, CDH1, CDH17, CGN, DMKN, DSC2, DSC3, DSG1, DSG2, DSG3, DSP, DST, FLG, HRNR, IVL, KPRP, KRT1, KRT10, KRT13, KRT14, KRT15, KRT16, KRT17, KRT18,
KRT19, KRT2, KRT3, KRT4, KRT5, KRT6A, KRT7, KRT8, KRTDAP, LGALS7, LGALS7B, MT4, OCLN, PERP, PKP1, PKP2, PLEC, RCE1, SBSN, SCEL, SPINK5, TP53, TP63

Gene set: Stratified_epithelium
